Organism: Macaca mulatta
Source: Gene Ontology annotations
Aspect: biological process
Further genes annotated only to more specific terms: 357
Evidence codes: IBA biological aspect of ancestor; IEA electronic annotation

Genes annotated directly (1):
- TREM2 (triggering receptor expressed on myeloid cells 2): involved in, IEA; IBA

Genes annotated directly: involved in, IEA (5):
HCK, LOC695935, LYN, NRP1, STK26

GO term: regulation of plasma membrane bounded cell projection organization
Any process that modulates the frequency, rate or extent of a process involved in the formation, arrangement of constituent parts, or disassembly of plasma membrane bounded cell projections.
Identifier: GO:0120035
Parent terms: is a regulation of cell projection organization
Regulates: regulates plasma membrane bounded cell projection organization
Child terms with annotated genes: regulation of neuron projection development (205); regulation of microvillus organization (12); regulation of plasma membrane bounded cell projection assembly (155); regulation of lamellipodium organization (37); regulation of dendritic spine maintenance (4)
